Set: Primary Angle-Closure Glaucoma
Species: Homo sapiens
Database: Harmonizome dataset DisGeNET Gene-Disease Associations
Link: https://www.disgenet.org/browser/0/1/0/C0017606
Set type: disease
Association: gene-disease associations curated from genetic association studies
Measurement: genetic association by data aggregation from genome-wide association and other genetic association studies

Genes (85):
- ABCA1 (ATP binding cassette subfamily A member 1)
- ABCC5 (ATP binding cassette subfamily C member 5)
- ACD (ACD shelterin complex subunit and telomerase recruitment factor)
- AKR1C4 (aldo-keto reductase family 1 member C4)
- APOE (apolipoprotein E)
- AQP1 (aquaporin 1 (Colton blood group))
- ATOH7 (atonal bHLH transcription factor 7)
- BIRC6 (baculoviral IAP repeat containing 6)
- BRCA1 (BRCA1 DNA repair associated)
- C10orf53 (chromosome 10 open reading frame 53)
- C3 (complement C3)
- CALCRL (calcitonin receptor like receptor)
- CAT (catalase)
- CCL2 (C-C motif chemokine ligand 2)
- CCN2 (cellular communication network factor 2)
- CDC42 (cell division cycle 42)
- CHAT (choline O-acetyltransferase)
- CIAO3 (cytosolic iron-sulfur assembly component 3)
- COL11A1 (collagen type XI alpha 1 chain)
- COL1A1 (collagen type I alpha 1 chain)
- CST3 (cystatin C)
- CTSD (cathepsin D)
- CYP1B1 (cytochrome P450 family 1 subfamily B member 1)
- CYP2B6 (cytochrome P450 family 2 subfamily B member 6)
- DBN1 (drebrin 1)
- DCN (decorin)
- DPM2 (dolichyl-phosphate mannosyltransferase subunit 2, regulatory)
- EEIG1 (estrogen-induced osteoclastogenesis regulator 1)
- EIF2D (eukaryotic translation initiation factor 2D)
- ELN (elastin)
- EPDR1 (ependymin related 1)
- F2 (coagulation factor II, thrombin)
- FBLN7 (fibulin 7)
- FERMT2 (FERM domain containing kindlin 2)
- GLIS3 (GLIS family zinc finger 3)
- GSTM1 (glutathione S-transferase mu 1)
- HGF (hepatocyte growth factor)
- HLA-DPA1 (major histocompatibility complex, class II, DP alpha 1)
- HSPA4 (heat shock protein family A (Hsp70) member 4)
- HTR3C (5-hydroxytryptamine receptor 3C)
- HTR3D (5-hydroxytryptamine receptor 3D)
- IL1A (interleukin 1 alpha)
- IL1B (interleukin 1 beta)
- KDR (kinase insert domain receptor)
- KERA (keratocan)
- LGTN (ligatin)
- LOX (lysyl oxidase)
- LOXL1 (lysyl oxidase like 1)
- LOXL2 (lysyl oxidase like 2)
- MFRP (membrane frizzled-related protein)
- MINDY4 (MINDY lysine 48 deubiquitinase 4)
- MMP1 (matrix metallopeptidase 1)
- MMP9 (matrix metallopeptidase 9)
- MTHFR (methylenetetrahydrofolate reductase)
- MYOC (myocilin)
- NEB (nebulin)
- NOS3 (nitric oxide synthase 3)
- NT5E (5'-nucleotidase ecto)
- NTF4 (neurotrophin 4)
- OGG1 (8-oxoguanine DNA glycosylase)
- OPA3 (outer mitochondrial membrane lipid metabolism regulator OPA3)
- OPTN (optineurin)
- PACC1 (proton activated chloride channel 1)
- PARL (presenilin associated rhomboid like)
- PCMTD1 (protein-L-isoaspartate (D-aspartate) O-methyltransferase domain containing 1)
- PDE5A (phosphodiesterase 5A)
- PDIA5 (protein disulfide isomerase family A member 5)
- PLEKHA7 (pleckstrin homology domain containing A7)
- PLXNA2 (plexin A2)
- PRSS56 (serine protease 56)
- RAC1 (Rac family small GTPase 1)
- RUNX1T1 (RUNX1 partner transcriptional co-repressor 1)
- SFRP4 (secreted frizzled related protein 4)
- SOD2 (superoxide dismutase 2)
- SPARC (secreted protein acidic and cysteine rich)
- SPP1 (secreted phosphoprotein 1)
- ST18 (ST18 C2H2C-type zinc finger transcription factor)
- TGFB1 (transforming growth factor beta 1)
- TGFB2 (transforming growth factor beta 2)
- THBS1 (thrombospondin 1)
- TMCO1 (transmembrane and coiled-coil domains 1)
- TP53 (tumor protein p53)
- TXNRD2 (thioredoxin reductase 2)
- VSX2 (visual system homeobox 2)
- ZNRF3 (zinc and ring finger 3)
